MP_SMALL_THYMUS
Mus musculus, MSigDB 2026.2.Mm, Mammalian Phenotype Ontology

reduced size of the thymus

Exact source: MP:0000706

Members (287):
Jak3, Eya2, Il2rg, Glra1, Fbrsl1, Cd3g, Kat6a, Arhgap1, Parl, Ncor1, Dnase2a, Hps6, Snrnp40, Fen1, Slc46a2, Inpp5d, Tcf7, Ctsl, Socs1, Elavl1, Cdk6, Pglyrp4, Rassf2, Col10a1, Dvl3,
Foxh1, Tll1, Cacnb4, Pax9, Mdm2, Zfp36, Slc29a3, Lama5, Pwwp3a, Wwox, Dip2c, Ikzf1, Traf6, Crx, Lmna, Pole3, Atm, Chd7, Fnip1, Dagla, Bag3, Nfkb2, Nfat5, Atmin, Bcl2,
Smad3, Cacna2d2, Pnp, Upf3b, Rrm2b, Ppm1d, Bcl11b, Wrn, Ndst1, Eef1a2, E2f4, Ets1, Trappc10, Tdp2, Relb, Jarid2, Tle4, Cd2ap, Lhcgr, Arb2a, Snai2, Was, Bcl11a, Ttc7, Pdia6,
Trat1, Setd5, Phc1, Sgpl1, Kcnn4, Prkch, Jmjd6, Ppp3cb, Nudcd3, Zeb1, Rhoh, Nhej1, Nlk, Gnas, Aire, Snd1, Lig4, Tnf, Tpp2, Dab1, Rap1gds1, Tmem248, Lyn, Spi1, Rpl27a,
Pcsk5, Dock1, Fads2, Rps27l, Rnaseh2b, Fbxw16, Ifng, Vegfa, Rora, Rsad1, Pikfyve, Zmpste24, Lrfn2, Dhrs7b, Hectd3, Dck, Stk36, Lrrc8a, Cyp1a1, Braf, Hells, Stub1, Ptprc, Pik3cg, Prkdc,
Tnfsf11, Adamts6, E2f6, Csf1, Cxcr2, Zfp521, Morc2a, Gulo, Slc25a46, Cacna1a, Mdc1, Top2a, Cd3e, Foxp3, Hydin, Sp3, Hoxa1, Lrp2, Cbfb, Rag2, Abl1, Bmp10, Aif1l, Zbtb1, Serpini2,
Xrcc4, Aff1, Fes, Cacybp, Fgf10, Col4a2, Rorc, Cys1, Ptpn2, Nfil3, Apex2, Cux1, Lcp2, Zap70, Hoxb9, Dclre1c, Gfi1, Ptcra, Sp4, Kitl, Xrcc5, Araf, Vav1, Ripply3, Slc30a4,
Cbl, Trp53bp1, Fus, Qrich1, Atr, Tcirg1, Il7r, Mir205hg, Trp53, Ecscr, Rplp1, Tcf3, Notch3, Ncaph2, Wipf1, Pigv, Map3k14, Whrn, Angpt2, Enpp1, Ccnb2, Tcf12, Nckap1l, Traf2, Ewsr1,
Bag4, Recql4, Nbn, Hax1, Kl, Xrcc6, Htra2, Spop, Trp53bp2, Kdelr1, Tsc22d3, Cbx4, Ap2b1, Pclaf, Fbxo7, Hr, Ccnd3, Ednra, Arhgap5, Foxn1, Il6st, Tmem74, Lck, Gimap5, Brd2,
Ubd, Stx7, Twsg1, Nfkbia, Pbx1, Tbx1, Fzd9, Pknox1, Aadac, Pfdn1, Fgf23, Ctsd, Msi2, Fubp1, Rabl3, Kmt2e, Cplane2, Arid5b, Il2rb, Cd247, Psma8, Ten1, Il7, Dad1, Lat,
Sting1, Dnmt3b, Psme4, Jak1, Rhbdf1, Twist2, Wnt5a, Megf8, Cycs, Carm1, Aldh1a2, Smad7, Runx1, Bad, Ptpn6, Esr1, Tomm5, Cyp11b1, Ikbkg, Gdap1, Slc19a1, Fas, Zfp366, Rag1, Fbln1,
Pdgfrb, Lbr, Bcl6, Crip3, Dnajc11, Gabpa, Tacc3, Rpl22, Plxnd1, Ctc1, Phf20, Satb1
